GO term: positive regulation of mitotic cell cycle phase transition
Species: Sus scrofa
Database: Gene Ontology annotations
Description: Any process that activates or increases the frequency, rate or extent of mitotic cell cycle phase transition.
Identifier: GO:1901992
Synonyms: up regulation of mitotic cell cycle phase transition; up-regulation of mitotic cell cycle phase transition; upregulation of mitotic cell cycle phase transition
Parent terms: is a positive regulation of mitotic cell cycle; is a positive regulation of cell cycle phase transition; is a regulation of mitotic cell cycle phase transition
Regulates: positively regulates mitotic cell cycle phase transition
Child terms with annotated genes: positive regulation of G2/M transition of mitotic cell cycle (14); positive regulation of exit from mitosis (2); positive regulation of mitotic metaphase/anaphase transition (13); positive regulation of G1/S transition of mitotic cell cycle (25)
Aspect: biological process
Evidence codes: IEA electronic annotation

Genes annotated directly (1):
- CUL3 (cullin 3): involved in, IEA

Further genes annotated to more specific terms (49):
- CCNE2 (cyclin E2)
- CDK1 (cyclin dependent kinase 1)
- SKA3 (spindle and kinetochore associated complex subunit 3)
- CDK4 (cyclin dependent kinase 4)
- RAB11A (RAB11A, member RAS oncogene family)
- AIF1 (allograft inflammatory factor 1)
- STIL (STIL centriolar assembly protein)
- RGCC (regulator of cell cycle)
- LOC110259300
- CDC7 (cell division cycle 7)
- NSMCE2 (NSE2 (MMS21) homolog, SMC5-SMC6 complex SUMO ligase)
- ANAPC11 (anaphase promoting complex subunit 11)
- FGF10 (fibroblast growth factor 10)
- SKA1 (spindle and kinetochore associated complex subunit 1)
- DBF4B (DBF4 zinc finger B)
- RRM1 (ribonucleotide reductase catalytic subunit M1)
- LSM10 (LSM10, U7 small nuclear RNA associated)
- BIRC5 (baculoviral IAP repeat containing 5)
- UBE2C (ubiquitin conjugating enzyme E2 C)
- CCNE1 (cyclin E1)
- RPTOR (regulatory associated protein of MTOR complex 1)
- CPAP (centrosome assembly and centriole elongation protein)
- MBLAC1 (metallo-beta-lactamase domain containing 1)
- SASS6 (SAS-6 centriolar assembly protein)
- TFDP1 (transcription factor Dp-1)
- CDC25A (cell division cycle 25A)
- ADAM17 (ADAM metallopeptidase domain 17)
- CCND1 (cyclin D1)
- ADAMTS1 (ADAM metallopeptidase with thrombospondin type 1 motif 1)
- ANAPC5 (anaphase promoting complex subunit 5)
- FBXO5 (F-box protein 5)
- CDC16 (cell division cycle 16)
- MAD2L1BP (MAD2L1 binding protein)
- CDC23 (cell division cycle 23)
- VPS4B (vacuolar protein sorting 4 homolog B)
- MTBP (MDM2 binding protein)
- DDX3X (DEAD-box helicase 3 X-linked)
- LSM11 (LSM11, U7 small nuclear RNA associated)
- RB1 (RB transcriptional corepressor 1)
- CCND3 (cyclin D3)
- RAD51C (RAD51 paralog C)
- ANAPC7 (anaphase promoting complex subunit 7)
- DTL (denticleless E3 ubiquitin protein ligase homolog)
- PLK1 (polo like kinase 1)
- CDC25C (cell division cycle 25C)
- CCND2 (cyclin D2)
- KMT2E (lysine methyltransferase 2E (inactive))
- EIF4G1 (eukaryotic translation initiation factor 4 gamma 1)
- STOX1 (storkhead box 1)
